GO term: thiamine diphosphate metabolic process
Species: Bos taurus
Database: Gene Ontology annotations
Description: The chemical reactions and pathways involving thiamine diphosphate, a derivative of thiamine (vitamin B1) which acts as a coenzyme in a range of processes including the Krebs cycle.
Identifier: GO:0042357
Synonyms: thiamin diphosphate metabolic process; thiamin diphosphate metabolism; thiamin pyrophosphate metabolic process; thiamin pyrophosphate metabolism; thiamine diphosphate metabolism; thiamine pyrophosphate metabolic process
Parent terms: is a organophosphate metabolic process; is a thiamine-containing compound metabolic process
Child terms with annotated genes: thiamine diphosphate biosynthetic process (4)
Aspect: biological process
Evidence codes: IBA biological aspect of ancestor; ISS sequence or structural similarity

Genes annotated directly (1):
- THTPA (thiamine triphosphatase): involved in, ISS; IBA

Further genes annotated to more specific terms (4):
SLC19A2, SLC19A3, SLC25A19, TPK1
